calmodulin-lysine N-methyltransferase activity
Bos taurus, Gene Ontology annotations

Catalysis of the reaction: S-adenosyl-L-methionine + calmodulin L-lysine = S-adenosyl-L-homocysteine + calmodulin N6-methyl-L-lysine.

Identifier: GO:0018025
Parent terms: is a protein-lysine N-methyltransferase activity
Aspect: molecular function
Evidence codes: IEA electronic annotation

Genes annotated directly (1):
- CAMKMT (calmodulin-lysine N-methyltransferase): enables, IEA
